Organism: Homo sapiens
Source: miEAA, miRTarBase mature

microRNAs (1):
hsa-miR-9-5p

microRNA set: DRD2
